negative regulation of calcium ion import across plasma membrane
Rattus norvegicus, Gene Ontology annotations

Any process that stops, prevents or reduces the frequency, rate or extent of calcium ion import across plasma membrane.

Identifier: GO:1905949
Synonyms: down regulation of calcium ion import across plasma membrane; down-regulation of calcium ion import across plasma membrane; downregulation of calcium ion import across plasma membrane
Parent terms: is a negative regulation of calcium ion import; is a negative regulation of calcium ion transmembrane transport; is a regulation of calcium ion import across plasma membrane
Regulates: negatively regulates calcium ion import across plasma membrane
Aspect: biological process
Evidence codes: IMP mutant phenotype; ISO sequence orthology

Genes annotated directly (4):
- Mir208b (microRNA 208b): acts upstream of, ISO
- Mir200c (microRNA 200c): involved in, ISO
- Mir208a (microRNA 208a): acts upstream of, ISO
- Cav1 (caveolin 1): involved in, IMP PMID:29069575
